Organism: Mus musculus
Source: Mouse Genome Informatics, Mammalian Phenotype annotations of single-gene genotypes

Genes whose perturbation gives this phenotype (6):
- Mfs: Mfs/Mfs<+>; Mfs/Mfs
- Pax3 (paired box 3): Pax3<Rwa>/Pax3<+> PMID:28043919
- Ophn1 (oligophrenin 1): Ophn1<Wtgr>/Ophn1<+>
- Tabl: Tabl/Tabl<+>
- Eda (ectodysplasin-A): Eda<Ta>/Eda<+> PMID:13103353; Eda<Ta-4J>/Eda<+>; Eda<Ta-9J>/Eda<+>; 7 more
- Tyr (tyrosinase): Tyr<c-m>/Tyr<c-m> PMID:1822431

Phenotype: transverse fur striping
presence of stripes of pigmented hair, usually black, of variable degree and location in the coat
Identifier: MP:0010231
Synonyms: tabby coat; transverse fur markings
Parent terms: is a irregular coat pigmentation; is a striated fur
